GO term: sterol 24-C-methyltransferase activity
Species: Schizosaccharomyces pombe
Database: Gene Ontology annotations
Description: Catalysis of the reaction: S-adenosyl-L-methionine + zymosterol = fecosterol + H+ + S-adenosyl-L-homocysteine.
Identifier: GO:0003838
Synonyms: delta(24)-sterol C-methyltransferase activity; sterol 24C methyltransferase activity
Parent terms: is a C-methyltransferase activity; is a S-adenosylmethionine-dependent methyltransferase activity
Aspect: molecular function
Evidence codes: IBA biological aspect of ancestor; IEA electronic annotation

Genes annotated directly (1):
- erg6 (sterol 24-C-methyltransferase Erg6): enables, IEA; IBA
